Brown-Sequard syndrome
Homo sapiens, Enrichr library Rare Diseases AutoRIF Gene Lists

Set type: genes associated with a disease
Resource: https://amp.pharm.mssm.edu/geneshot/

Genes (37):
SKI, FES, ITCH, TTPA, ASB1, CACNA1A, CDA, CRP, C7, MARCO, IDE, COIL, NSF, GFAP, TNF, MSN, C2, CCS, ARC, MAL, GARS1, SLC2A1, TTR, C5, COL4A1,
KY, C3, PIP, BCR, ADM, REN, COL4A2, FBN2, TDH, NRG1, C6, GAN
